# resistance to chemicals: decreased (trisodium vanadate)

Organism: Saccharomyces cerevisiae S288C
Source: Saccharomyces Genome Database phenotype annotations

Genes whose perturbation gives this phenotype (14):
- PAF1 (Paf1p): null, classical genetics PMID:12395202
- CCR4 (CCR4-NOT core exoribonuclease subunit CCR4): null, classical genetics PMID:12395202
- PEP3 (tethering complex subunit PEP3): null, classical genetics PMID:10905355
- VPS41 (Vps41p): null, classical genetics PMID:10905355
- CDC73 (Cdc73p): null, classical genetics PMID:12395202
- RRD1 (peptidylprolyl isomerase RRD1): null, classical genetics PMID:10660069
- VPS74 (Vps74p): null, classical genetics PMID:20663959
- VPS34 (phosphatidylinositol 3-kinase VPS34): null, classical genetics PMID:10905355
- SRB5 (Srb5p): null, classical genetics PMID:12395202
- HPR1 (Hpr1p): null, classical genetics PMID:12395202
- CTR9 (Ctr9p): null, classical genetics PMID:12395202
- GPI1 (phosphatidylinositol N-acetylglucosaminyltransferase): null, classical genetics PMID:10905355
- VPS45 (Vps45p): null, classical genetics PMID:10905355
- VPS33 (tethering complex ATP-binding subunit VPS33): null, classical genetics PMID:10905355

Parent terms: is a resistance to chemicals: decreased
